Organism: Homo sapiens
Source: Enrichr library Rummagene signatures
Set type: gene sets mined from supplementary tables of open-access papers
Resource: https://rummagene.com/

Labelled up (21):
- ACAD9 (acyl-CoA dehydrogenase family member 9)
- AKTIP (AKT interacting protein)
- ATP5F1C (ATP synthase F1 subunit gamma)
- CCNDBP1 (cyclin D1 binding protein 1)
- CENPF (centromere protein F)
- DYNC1LI2 (dynein cytoplasmic 1 light intermediate chain 2)
- EIF4A2 (eukaryotic translation initiation factor 4A2)
- ETFA (electron transfer flavoprotein subunit alpha)
- EXOC7 (exocyst complex component 7)
- HOOK3 (hook microtubule tethering protein 3)
- HSD17B10 (hydroxysteroid 17-beta dehydrogenase 10)
- IDH2 (isocitrate dehydrogenase (NADP(+)) 2)
- IDH3A (isocitrate dehydrogenase (NAD(+)) 3 catalytic subunit alpha)
- MMP9 (matrix metallopeptidase 9)
- NUF2 (NUF2 component of NDC80 kinetochore complex)
- PDHA1 (pyruvate dehydrogenase E1 subunit alpha 1)
- PDHB (pyruvate dehydrogenase E1 subunit beta)
- PLK4 (polo like kinase 4)
- PPP2CA (protein phosphatase 2 catalytic subunit alpha)
- SSX2IP (SSX family member 2 interacting protein)
- TRIM37 (tripartite motif containing 37)

Gene set: PMC6627235-EMBJ-38-e101082-s005.xlsx-Proteins UP STIL-KO-Protein Symbol
Study: PMC6627235
